ZNF154 (zinc finger protein 154)
Homo sapiens, ChEA3 tissue library, pancreas

Content: genes co-expressed with the factor in samples of this tissue

Co-expressed genes (300):
ZNF814, ZNF587, FAM227A, CHD7, PCGF3, PCDHGA8, RBM5, LUC7L, ZNF608, AGO3, BLOC1S6, BAZ2B, ZNF8, ZNF382, BMS1P1, ZNF528, PLEKHH1, ZNF431, WDR73, SCAND2P, NCBP3, ZNF605, ZNF552, AC009060.1, LRIG2,
ATP9B, CEACAM19, CATSPER2, ORC4, TBC1D8B, AC004824.1, AC004824.2, ZNF713, LINC02210, ZNF383, HIF3A, ZNF785, ZNF891, ZNF529, ZNF621, ABCC6, LRCH3, FCAR, MPV17L, ZNF827, GSG1, MORC4, ZNF789, CBFA2T2, NAIP,
RP11-1023L17.1, ZC3H12B, SETD5, ZNF793, MIPOL1, RP11-419C5.2, SYT2, BPTF, MDM4, CTC-281F24.3, CNKSR3, AL023875.1, TMEM45A, RAB11FIP1P1, DNASE1, RP11-206L10.2, N4BP2L2, HERC2P9, AC073333.1, CLUHP3, REL, VPS13B, GTF2IP20, NECTIN4-AS1, ODF2L,
MAPKAPK5, ZNF791, RPAP2, C2orf92, SHPRH, AC005086.2, DMTF1, KIAA1328, RP3-449O17.1, FAM241A, GABPB2, ZNF224, PCDHA9, RABL2B, ZNF765, SCAI, NPIPB4, ZNF714, RILPL1, LRRC37A3, CTB-159G17.3, ZNF506, ZFP14, CHFR, ZNF440,
BTBD19, CFLAR, UBN2, ZNF660, STRC, SPDYE16, RP11-44D5.1, UBE2Q2P1, DNHD1, KPNA5, AF111168.1, AKAP9, ADAMTSL3, ZNF774, NOPCHAP1, EFCAB6, ZNF875, CHD2, ZNF665, REV3L, LMBR1L, RP11-454F8.2, SMG1P1, FAM157A, DCAF5,
ZSCAN30, USP49, ZNF233, ZNF26, NRDE2, LA16C-431H6.6, POGZ, NKTR, CROCCP3, ZNF611, GPR82, SLC71A3P, GTF2IP12, ZNF292, LHFPL5, GFOD2, MTRNR2L1, NEK5, ZBTB37, GPATCH2L, ZNF264, HERC2P5, SULT1B1, TMEM106A, C5AR2,
POU2F1, LINC01347, FNBP4, SPDYE5, EP400P1, SZT2, TRIM52, POU5F2, HERC2P8, USP8, PRRC2C, SLC26A8, SPDYE1, RP11-384K6.6, C3orf62, ZNF37BP, ZNF347, AC131263.1, SEPTIN7P2, SYT15, L3MBTL1, GK5, RBM25, CATSPERG, ZNF70,
CHD6, ABCD4, ZBTB8A, ZNF101, INPP5B, ZNF7, BRD10, VPS53, IRGQ, MTRNR2L10, SETD4, ZNF280D, LRRC37A2, POLR2J3, RP11-252A24.2, KANSL1, FRK, SPATA6L, SFT2D2, HINFP, RGS12, RABL2A, SRSF11, ZNF850, STAG3,
ASTN2, DFFB, HTR3B, ZNF160, ZNF234, AC010287.1, BCLAF3, PI4KAP2, LASP1NB, RP11-229P13.2, AC156455.2, XPNPEP3, SENP7, PHIP, FBXL20, AC017081.1, AC017081.3, ZNF445, EFHC1, NBPF11, FBXL2, HECTD4, CDKL5, DNAAF9, ZNF671,
DNMT3A, OR7D2, MROH7, GOLGA2P5, SLC9A4, ATP6V0A2, ZNF841, TSLIG3C, RP11-574K11.31, OPA3, RP11-526A4.1, SKINT1L, ZC3H8, RP11-226E21.4, OR4A14P, MATCAP1, PLEKHH2, MRNIP, IFT81, ZNF250, ANKS3, ZNF266, ZNF829, AC109486.1, AMT,
NEB, ENOSF1, ZNF556, ATXN2, CA5B, RSKR, AL354822.1, DRAXIN, RRP7BP, ELMOD3, RBM6, AC093826.1, TCF25, KLC1, CENATAC, MYO18A, UPB1, USHBP1, AP006285.1, AP006285.2, DNAAF1, COLEC12, TMEM266, KIF27, SPECC1L-ADORA2A,
SFXN5, AC090154.1, GTF2IRD2, ZMYM2, FARP1, TTC21A, RP11-644F5.10, NANOGP5, IGHVII-30-43, NARF, IZUMO2, ZBTB46, ANKLE2, CPT1C, ECHDC2, ZNF320, MRPS17P1, CYSLTR1, CCDC30, LRRC57, SPTLC3, YWHAQP5, SPDYE10, PDE6A, INSL6
